Organism: Homo sapiens
Source: Enrichr library DSigDB
Set type: genes related to a drug: targets, kinase assay hits, perturbation signatures and literature links
Resource: http://tanlab.ucdenver.edu/DSigDB/DSigDBv1.0/

Genes (19):
F2RL1, CYP1B1, UGT1A10, FEN1, MMP8, TNF, EHMT2, MMP3, MMP2, AHR, UGT1A8, CXCL8, MMP9, ABCB1, GSTP1, SLC22A6, MMP13, SOD1, IL1B

Gene set: doxycycline CTD 00005875
